microRNA set: positive regulation of oxidative stress-induced neuron intrinsic apoptotic signaling pathway (GO:1903378)
Species: Rattus norvegicus
Database: miEAA, GO Annotations indirect mature

microRNAs (3):
- rno-miR-29c-3p
- rno-miR-29a-3p
- rno-miR-106b-5p
